Organism: Mus musculus
Source: Mouse Genome Informatics, Mammalian Phenotype annotations of single-gene genotypes

Genes whose perturbation gives this phenotype (3):
- Atg16l1 (autophagy related 16 like 1): Atg16l1<tm1Aki>/Atg16l1<tm1Aki> PMID:18849965
- Mefv (Mediterranean fever): Mefv<tm1Bhk>/Mefv<tm1Bhk> PMID:23226472
- Nlrp3 (NLR family, pyrin domain containing 3): Nlrp3<tm1Wstr>/Nlrp3<+> PMID:19501001

Phenotype: increased interleukin-18 secretion
increase in the production or release of a cytokine which enhances the cytotoxic activity of NK cells and cytotoxic T-cells and appears to play a role both as neuroimmunomodulator and in the induction of mucosal immunity
Identifier: MP:0008684
Synonyms: increased IFN-gamma inducing factor secretion; increased IL-18 secretion; increased IL18 secretion; increased interferon-gamma inducing factor secretion
Parent terms: is a abnormal interleukin-18 secretion
